Pathway: disulfiram pharmacodynamics pathway
Species: Rattus norvegicus
Database: Rat Genome Database Pathway Ontology annotations
Description: The pathway of disulfiram-target interaction and of the biochemical or physiological responses to drug. The drug inhibits the enzyme acetaldehyde dehydrogenase and also appears to prevent the breakdown of dopamine. Disulfiram is used in the treatment of chronic alcoholism and also cocaine dependence. Genetic variations can cause differences in the response of the organism to the drug.
Identifier: PW:0002065
Parent terms: is a disulfiram drug pathway
Evidence codes: ISO sequence orthology

Genes annotated directly: ISO from SMPDB (23):
Acss1, Acss2, Aldh1b1, Aldh2, Aldh3a1, Aoc1, Cat, Comt, Cyp2e1, Dbh, Dct, Ddc, Fah, Got1, Gstz1, Haao, Hgd, Hpd, Maoa, Mif, Pnmt, Tat, Tyr
